# protein sumoylation

Organism: Sus scrofa
Source: Gene Ontology annotations
Aspect: biological process
Evidence codes: IBA biological aspect of ancestor; IEA electronic annotation; ISS sequence or structural similarity

The process in which a SUMO protein (small ubiquitin-related modifier) is conjugated to a target protein via an isopeptide bond between the carboxy-terminus of SUMO with an epsilon-amino group of a lysine residue of the target protein.

Genes annotated directly (3):
- SUMO1 (small ubiquitin like modifier 1): involved in, ISS; IBA
- SUMO2 (small ubiquitin like modifier 2): involved in, ISS; IBA
- UBA2 (ubiquitin like modifier activating enzyme 2): involved in, IEA; IBA

Genes annotated directly: involved in, IBA; IEA (10):
- NSMCE2 (NSE2 (MMS21) homolog, SMC5-SMC6 complex SUMO ligase)
- PIAS1 (protein inhibitor of activated STAT 1)
- PIAS2 (protein inhibitor of activated STAT 2)
- PIAS3 (protein inhibitor of activated STAT 3)
- PIAS4 (protein inhibitor of activated STAT 4)
- SAE1 (SUMO1 activating enzyme subunit 1)
- SUMO3 (small ubiquitin like modifier 3)
- TOPORS (TOP1 binding arginine/serine rich protein, E3 ubiquitin ligase)
- TRIM28 (tripartite motif containing 28)
- ZNF451 (zinc finger protein 451)

Genes annotated directly: involved in, IEA (8):
EGR2, RANGAP1, TRPM4, SENP1, CALML4, UBE2I, RGPD4, IFIH1

Genes annotated directly: involved in, IBA (6):
- A0A8W4FR58
- CBX4 (chromobox 4)
- LOC100737265 (small ubiquitin-related modifier 1-like)
- SUMO4 (SMT3 suppressor of mif two 3 homolog 4 (S. cerevisiae))
- ZMIZ1 (zinc finger MIZ-type containing 1)
- ZMIZ2 (zinc finger MIZ-type containing 2)

Identifier: GO:0016925
Synonyms: protein sumolation; small ubiquitin-related protein 1 conjugation; SUMO-protein conjugation; sumoylation
Parent terms: is a peptidyl-lysine modification; is a protein modification by small protein conjugation
